ZDHHC20P4
Homo sapiens, miEAA, NPInter mature

microRNAs (4):
- hsa-miR-129-5p
- hsa-miR-489-3p
- hsa-miR-27b-3p
- hsa-miR-655-3p
